Nightmares
Homo sapiens, DisGeNET, all sources

UMLS: C0028084
Class: Sign or Symptom

Score below 0.1, mostly text-mined (6):
- REM1 (RRAD and GEM like GTPase 1)
- CALR (calreticulin)
- CYP2D6 (cytochrome P450 family 2 subfamily D member 6 (gene/pseudogene))
- FLT4 (fms related receptor tyrosine kinase 4)
- UNG (uracil DNA glycosylase)
- PKD2L1 (polycystin 2 like 1, transient receptor potential cation channel)
